Structure: larval segmental nerve
Species: Drosophila melanogaster
Database: Alliance of Genome Resources curated wild-type expression
Description: Larval nerve found in segments T1-A7 that has two roots, both carrying fibers from the neuromere of the nerve (Campos-Ortega and Hartenstein, 1997). It exits the lateral ventral nerve cord in line with the anterior commissure and its proximal region shares a glial sheath with the intersegmental nerve (Campos-Ortega and Hartenstein, 1997). It does not extend as far dorsally as the intersegmental nerve, and mainly innervates ventral muscles and sense organs (Campos-Ortega and Hartenstein, 1997).
Identifier: FBbt:00002037
Synonyms: larval SN
Parent terms: is a nerve; part of larval peripheral nervous system
Child terms with annotated genes: larval abdominal segmental nerve (9)

Genes expressed here (19):
- Ank2 (Ankyrin 2): (embryonic stage 17, immunohistochemistry) PMID:10844021
- arm (armadillo): (embryonic stage 15, immunohistochemistry) PMID:9635189
- CadN (Cadherin-N): (embryonic stage 16, immunohistochemistry) PMID:22542600
- Fas1 (Fasciclin 1): (embryonic stage 14, immunohistochemistry) PMID:3370670; (embryonic stage 15, immunohistochemistry) PMID:3370670; 1 more
- fra (frazzled): (embryonic stage 15, immunohistochemistry) PMID:8861904
- Gli (Gliotactin): (embryonic stage, immunohistochemistry) PMID:7539719
- l(3)H94 (lethal (3) H94): (embryonic stage 17, in situ reporter); (first instar larval stage, in situ reporter); 2 more
- LanA (Laminin A): (embryonic stage 15, immunohistochemistry) PMID:2808533; (embryonic stage 13, immunohistochemistry) PMID:2808533; 1 more
- LanB1 (LanB1): (embryonic stage 15, immunohistochemistry) PMID:2808533; (embryonic stage 14, immunohistochemistry) PMID:2808533; 1 more
- LanB2 (Laminin B2): (embryonic stage 13, immunohistochemistry) PMID:2808533; (embryonic stage 15, immunohistochemistry) PMID:2808533; 1 more
- lilli (lilliputian): (adult stage, in situ reporter) PMID:10512977
- Nrg (Neuroglian): (embryonic stage 17, immunohistochemistry) PMID:10844021
- nSyb (neuronal Synaptobrevin): (embryonic stage, immunohistochemistry) PMID:9482790
- Ptp99A (Protein tyrosine phosphatase 99A): (embryonic stage 15, immunohistochemistry) PMID:1657401; (embryonic stage 13, immunohistochemistry) PMID:1657401; 4 more
- Rop (Ras opposite): (embryonic stage 17, immunohistochemistry) PMID:7917291; (third instar larval stage, immunohistochemistry) PMID:7917291; 1 more
- SrpRalpha (Signal recognition particle receptor alpha): (embryonic stage 17, immunohistochemistry) PMID:8360279; (embryonic stage 16, immunohistochemistry) PMID:8360279
- stan (starry night): (embryonic stage 14, immunohistochemistry) PMID:19146847; (embryonic stage 13, immunohistochemistry) PMID:19146847; 1 more
- unc-5 (unc-5): (embryonic stage 17, immunohistochemistry) PMID:11719202; (embryonic stage 15, immunohistochemistry) PMID:11719202; 2 more
- Unc-76 (Uncoordinated 76): (third instar larval stage, immunohistochemistry) PMID:12925768

Further genes annotated to more specific terms (7):
- B-H1 (BarH1)
- bon (bonus)
- Con (Connectin)
- gsb (gooseberry)
- gsb-n (gooseberry-neuro)
- pk (prickle)
- trol (terribly reduced optic lobes)
